# Hyperinsulinism focal

Organism: Homo sapiens
Source: Enrichr library Rare Diseases GeneRIF Gene Lists
Set type: genes associated with a disease
Resource: https://www.ncbi.nlm.nih.gov/gene/about-generif

Genes (11):
ABCC8, CRP, DDC, DPP4, FXN, HADH, IGFBP1, KCNJ11, PLA2G7, PPARG, SAR1A
